Organism: Danio rerio
Source: Alliance of Genome Resources disease annotations
Evidence codes: IEA electronic annotation

Associated genes (4):
- alx4a (ALX homeobox 4a): implicated via orthology, IEA based on ALX4 (Hsa), Alx4 (Mmu)
- alx4b (ALX homeobox 4b): implicated via orthology, IEA based on ALX4 (Hsa), Alx4 (Mmu)
- msx2a (muscle segment homeobox 2a): implicated via orthology, IEA based on MSX2 (Hsa), Msx2 (Mmu)
- msx2b (muscle segment homeobox 2b): implicated via orthology, IEA based on MSX2 (Hsa), Msx2 (Mmu)

Disease: parietal foramina
An inherited neural tube defect that is characterized by enlarged openings in the parietal bones of the skull, has material basis in mutation in the ALX4 gene or MSX2 gene.
Identifier: DOID:0060285
Synonyms: Caitlin marks; Catlin marks; Cranium Bifidum, Hereditary; Cranium Bifidum Occultum; Enlarged Parietal Foramina; foramina parietalia permagna
Parent terms: is a neural tube defect; is a Encephalocele
